Gene list: ACDC
Species: Homo sapiens
Database: Enrichr library Rare Diseases AutoRIF ARCHS4 Predictions
Set type: genes associated with a disease
Resource: https://amp.pharm.mssm.edu/geneshot/

Genes (200):
AADAC, ABCB4, ABCD1, ABCG8, ACAA1, ACOT12, ACSL1, ACSM2B, ACSM5, ADH1A, ADH1C, ADH6, AFM, AGXT, AKR1C4, ALB, ALDH4A1, AMBP, ANG, ANGPTL3, APCS, APOA5, APOC1, APOC2, APOC3,
APOC4-APOC2, APOH, AQP9, ARAP1, ARG1, ASGR2, ASL, BAAT, BCL3, BHMT2, C2, C3, C3P1, C4A, C4BPA, C6, C8A, C8B, CFB, CFHR1, CFHR2, CFHR5, CIDEB, CPB2, CREB3L3,
CTDSP1, CTSA, CYP2C18, CYP2C8, CYP2C9, CYP2D6, CYP2E1, CYP2J2, CYP4A11, CYP4A22, CYP4F12, CYP4F2, CYP4F3, CYP8B1, DPYS, EFHD2, EHD1, ENTPD5, EPHX1, F11, F13B, F2, F9, FCGRT, FETUB,
FGL1, FLVCR2, FMO3, FTCD, FURIN, G6PC1, GBP7, GJB1, GLYAT, GLYCTK, GNMT, GPT, GRN, GYS2, H6PD, HAO1, HAO2, HCK, HGD, HGFAC, HLA-E, HP, HPD, HPN, HPR,
HPX, HRG, HSD17B11, HSD17B6, IL13RA1, IL6R, INHBC, ITIH1, ITIH3, ITIH4, KHK, KNG1, LILRB2, LRG1, LYN, MAP3K11, MASP2, MAT1A, MBL2, MGAT1, MOB3C, MST1, MTND4P20, MVP, NADK,
NAT2, NFKB2, NINJ1, NR1H4, NR1I2, NUCB1, OGFR, ORM1, ORM2, OSGIN1, OTC, PAH, PARP10, PCK1, PCK2, PIK3AP1, PLG, POR, PRKCD, PROC, PRODH2, REEP6, RELB, RNF19B, RP4-608O15.3,
RP5-966M1.6, RPS6KA1, RXRA, SAA4, SBNO2, SDS, SEC16B, SECTM1, SELENOP, SERPINA1, SERPINA4, SERPINF2, SLC10A1, SLC22A1, SLC22A7, SLC25A47, SLC28A1, SLC2A2, SLC38A3, SLC66A2, SLCO1B1, SQOR, STAT6, STK40, STX11,
STXBP2, SULT2A1, TAP1, TAT, TCIRG1, TDO2, TMBIM1, TMEM127, TMEM140, TMEM176A, TMPRSS6, TNFRSF14, TNFRSF1B, TNIP1, TOM1, TRIM25, TST, UGT1A4, UGT2B4, UGT2B7, UNC93B1, UROC1, VASP, VNN1, VTN
